Organism: Mus musculus
Source: miEAA, miRWalk GO mature

microRNAs (13):
mmu-miR-34b-5p, mmu-miR-24-3p, mmu-miR-17-5p, mmu-miR-136-5p, mmu-miR-425-5p, mmu-miR-30e-5p, mmu-miR-541-5p, mmu-miR-362-5p, mmu-miR-7b-5p, mmu-miR-124-3p, mmu-miR-15a-5p, mmu-miR-301b-3p, mmu-miR-122-5p

microRNA set: GO0055072 iron ion homeostasis
